Relations of Saccharomyces cerevisiae SMC3 in curated interaction databases, through Pathway Commons

SMC3 interacts with CCR4 (BioGRID) [PMID 29158339]; CCT8 (IntAct/BioGRID) [PMID 11805826, 16429126]; GCN1 (IntAct/BioGRID) [PMID 11805826, 16429126]; IMD4 (IntAct) [PMID 16429126]; NAB2 (BioGRID) [PMID 19840948]; NUF2 (IntAct/BioGRID) [PMID 11087867]; PAB1 (IntAct) [PMID 16429126]; PWP1 (IntAct) [PMID 16429126]; RAD53 (IntAct/BioGRID) [PMID 11805837]; REC8 (BioGRID) [PMID 12654244, 20230747]; RNR2 (IntAct) [PMID 16429126]; RNR4 (IntAct) [PMID 16429126]; RPL3 (IntAct/BioGRID) [PMID 16429126]; RPL30 (IntAct) [PMID 16429126]; RPL5 (IntAct) [PMID 16429126]; RPN2 (IntAct) [PMID 16429126]; SMC2 (IntAct/BioGRID) [PMID 11087867, 21441928]; SMC4 (IntAct/BioGRID) [PMID 11087867, 21441928]; SSA2 (IntAct) [PMID 16429126, 19536198]; TYW1 (IntAct) [PMID 16429126].
SMC3 is in a complex with REC8 (IntAct) [PMID 14681455, 26258962].